Organism: Homo sapiens
Source: Enrichr library ARCHS4 Kinases Coexp
Set type: genes whose expression correlates most with the named gene across public RNA-seq samples
Resource: http://amp.pharm.mssm.edu/archs4

Genes (299):
ABCA7, ABCB1, ABHD16A, AC004381.8, AC005779.2, AC010547.9, AC025263.3, AC027682.1, AC068279.3, AC093724.2, AC096579.13, AC108938.5, AC131097.4, ACAA1, ACIN1, AF011889.5, AKT1, AL365273.1, ALX3, AMPD2, ANAPC2, ANTXRLP1, AP5B1, APH1A, ARAP1,
ARFGAP1, ARHGAP27, ARHGAP4, ARHGDIA, ARHGEF1, ARHGEF2, ARRB2, ARSLP1, ATE1OSP, ATXN2L, ATXN7L3, BCL3, BET1L, BMS1P2, BMS1P3, BMS1P7, C20orf202, C3orf85, C5orf67, C6orf47, CAPN15, CD99P1, CDRT15, CDX1, CEACAM20,
CERS2, CFAP410, CICP14, CLASRP, CLCN7, CLSTN2, CPSF1, CPSF7, CSK, CSNK1G2, CSPG4P10, CSPG4P11, CSPG4P13, CSPG4P5, CTD-2104P17.1, CTD-2285G11.1, CTD-2547E10.6, CTDSP1, DCAF15, DEFB109A, DEFB109D, DENND4B, DHX34, DNM2, DUS1L,
E2F4, EDC4, EEF1D, EFHD2, EHBP1L1, EML3, ENGASE, ENPP7P4, ESRRA, FAM193B, FAM91A1, FAM91A3P, FBRS, FLVCR2, FMNL1, FUT4, GAA, GAK, GFER, GIGYF1, GLUD1P6, GMIP, GNAI2, GNB2, GOLGA8M,
GPAA1P1, GPR52, GRAMD1A, GRK2, GS1-600G8.4, HAPSTR1, HCG27, HCG9P5, HDAC10, HGS, IDUA, INO80E, INPPL1, ISY1-RAB43, KCNQ1, KDM8, KIAA0040, KIZ, KMT2B, LDB1, LENG8, LGALS9, LMAN1L, LMF2, LMOD1,
LRCH4, MALL, MALRD1, MAN2A2, MAN2B1, MAN2C1, MAP3K11, MAPKAPK2, MAZ, MBD6, MC1R, MED15, MGAM2, MGAT1, MICAL1, MINK1, MLEC, MOGS, MROH1, MYADM, MYO15B, MYO9B, NAA60, NADK, NBEAL2,
NBPF1, NBPF4, NBPF5P, NDOR1, NEURL4, NFATC3, NOP53, NUCB1, NUMA1, OGFR, OPLAH, OR2A1, OR2C3, OS9, PBX2, PCBP2, PCGF3, PCNX3, PDPK1, PDPK2P, PDPR, PDXDC1, PDZK1, PDZK1P1, PFN1P3,
PFN1P6, PGBD4P3, PGGHG, PINK1, PKN1, PLCB2, PLEKHM2, PNPLA6, POLDIP2, PPP1R12C, PPP1R2P1, PPP1R9B, PPP2R2D, PPP6R1, PRKCD, PRSS51, PTCHD3P1, RAB1B, RAB35, RAB43, RAPGEF1, RELT, REP15, REXO1, RGL2,
RHOT2, RIPOR1, RNASE4, RNF166, RNF186, RNPEPL1, RP11-106M3.2, RP11-119J18.1, RP11-1221G12.2, RP11-1223D19.1, RP11-1223D19.2, RP11-123K3.4, RP11-141C7.2, RP11-141C7.5, RP11-146B14.1, RP11-23J9.7, RP11-303G3.6, RP11-343C2.7, RP11-343C2.9, RP11-382B18.5, RP11-403I13.4, RP11-403I13.9, RP11-403P17.5, RP11-420A21.1, RP11-495P10.10,
RP11-505K9.4, RP11-50E11.2, RP11-574E24.3, RP11-64D22.5, RP11-77K12.5, RP11-864J10.2, RP11-885B4.2, RP11-903H12.5, RP11-96C23.11, RP4-614O4.11, RP5-937E21.8, RUSF1, SBNO2, SCAMP1, SEC16B, SELENON, SEPTIN9, SF1, SGSM2, SH3BP1, SLC15A5, SLC4A2, SMIM2, SNRNP70, SNX18P26,
SPI1, SPNS1, SPTLC1P1, SRRM2, SRRT, ST3GAL1P1, STAT6, STK40, STRIP1, STXBP2, SULT1A3, SULT1A4, SUN2, TAF1C, TBC1D14, TBC1D2B, TCIRG1, TEPSIN, TMEM139, TMEM238L, TMEM259, TNFRSF14, TRAPPC14, TRIM25, TRIOBP,
TYK2, U2AF2, UGT2A3, UGT2B7, UPF1, USF2, VASP, VPS11, VPS51, WDR81, WDTC1, WFIKKN2, XAB2, XX-FW81066F1.2, YTHDF3, ZBED1, ZBTB45P1, ZBTB45P2, ZBTB7B, ZMIZ2, ZNF316, ZNF705A, ZNF710, ZSWIM8

Gene set: CDK3 human kinase ARCHS4 coexpression
